# single strand break repair (GO:0000012)

Organism: Rattus norvegicus
Source: miEAA, GO Annotations indirect mature

microRNAs (6):
rno-miR-140-5p, rno-miR-93-5p, rno-miR-138-5p, rno-miR-200a-3p, rno-miR-9a-5p, rno-miR-34a-5p
